Organism: Homo sapiens
Source: miEAA, MNDR precursor

microRNAs (140):
- hsa-mir-663a
- hsa-mir-9-1
- hsa-mir-526a-1
- hsa-mir-548d-1
- hsa-mir-153-1
- hsa-mir-548d-2
- hsa-mir-92a-1
- hsa-mir-1302-2
- hsa-mir-7-3
- hsa-mir-3130-1
- hsa-mir-196a-1
- hsa-let-7a-3
- hsa-mir-514a-2
- hsa-mir-19b-1
- hsa-mir-1302-3
- hsa-mir-519a-2
- hsa-mir-129-2
- hsa-mir-320c-2
- hsa-mir-376a-2
- hsa-mir-26a-2
- hsa-mir-550a-1
- hsa-mir-371a
- hsa-mir-550a-2
- hsa-let-7f-1
- hsa-mir-9-2
- hsa-mir-3179-2
- hsa-let-7f-2
- hsa-mir-519a-1
- hsa-mir-550b-1
- hsa-mir-105-1
- hsa-mir-29b-2
- hsa-mir-194-1
- hsa-mir-516a-1
- hsa-mir-135a-2
- hsa-mir-941-1
- hsa-mir-181b-2
- hsa-mir-194-2
- hsa-mir-329-2
- hsa-mir-181a-1
- hsa-mir-103a-2
- hsa-mir-92a-2
- hsa-mir-3130-2
- hsa-mir-516a-2
- hsa-mir-514a-3
- hsa-mir-3179-1
- hsa-mir-1302-4
- hsa-mir-378d-1
- hsa-mir-7-1
- hsa-mir-133a-1
- hsa-mir-320d-1
- hsa-mir-1285-2
- hsa-mir-16-2
- hsa-mir-550b-2
- hsa-mir-518a-2
- hsa-mir-7-2
- hsa-mir-516b-1
- hsa-mir-509-2
- hsa-mir-128-2
- hsa-mir-941-3
- hsa-mir-329-1
- hsa-mir-135a-1
- hsa-mir-151a
- hsa-mir-203a
- hsa-mir-3179-3
- hsa-mir-516b-2
- hsa-mir-105-2
- hsa-let-7a-2
- hsa-mir-1233-2
- hsa-mir-451a
- hsa-mir-138-2
- hsa-mir-1302-7
- hsa-mir-129-1
- hsa-mir-548a-1
- hsa-mir-24-2
- hsa-mir-941-4
- hsa-mir-101-1
- hsa-mir-124-1
- hsa-mir-513a-2
- hsa-mir-509-3
- hsa-mir-513a-1
- hsa-mir-1233-1
- hsa-mir-9-3
- hsa-mir-376a-1
- hsa-mir-521-1
- hsa-mir-16-1
- hsa-mir-1972-1
- hsa-mir-1285-1
- hsa-mir-26a-1
- hsa-mir-199a-2
- hsa-mir-1302-6
- hsa-mir-218-2
- hsa-mir-138-1
- hsa-mir-124-3
- hsa-mir-30c-2
- hsa-mir-153-2
- hsa-mir-521-2
- hsa-mir-450a-1
- hsa-mir-125b-2
- hsa-mir-124-2
- hsa-mir-514a-1
- hsa-mir-103a-1
- hsa-mir-103b-1
- hsa-mir-320d-2
- hsa-mir-1302-8
- hsa-mir-378d-2
- hsa-mir-515-2
- hsa-mir-450a-2
- hsa-mir-133a-2
- hsa-mir-196a-2
- hsa-mir-548a-2
- hsa-mir-526a-2
- hsa-mir-518a-1
- hsa-mir-664a
- hsa-mir-218-1
- hsa-mir-181a-2
- hsa-mir-101-2
- hsa-mir-30c-1
- hsa-mir-320b-1
- hsa-mir-181b-1
- hsa-mir-128-1
- hsa-let-7a-1
- hsa-mir-512-2
- hsa-mir-24-1
- hsa-mir-1-2
- hsa-mir-515-1
- hsa-mir-1302-1
- hsa-mir-1302-5
- hsa-mir-550a-3
- hsa-mir-509-1
- hsa-mir-320b-2
- hsa-mir-548a-3
- hsa-mir-103b-2
- hsa-mir-29b-1
- hsa-mir-486-1
- hsa-mir-512-1
- hsa-mir-320c-1
- hsa-mir-1-1
- hsa-mir-19b-2
- hsa-mir-1184-1
- hsa-mir-199a-1

microRNA set: Leukemia Biphenotypic Acute
